microRNA set: GO0051150 regulation of smooth muscle cell differentiation
Species: Homo sapiens
Database: miEAA, miRWalk GO mature

microRNAs (21):
- hsa-miR-18a-3p
- hsa-miR-335-5p
- hsa-miR-205-5p
- hsa-miR-1-3p
- hsa-miR-186-5p
- hsa-miR-141-3p
- hsa-miR-19b-1-5p
- hsa-miR-200a-3p
- hsa-miR-320a-3p
- hsa-miR-324-3p
- hsa-miR-331-3p
- hsa-miR-130b-3p
- hsa-miR-92a-3p
- hsa-miR-484
- hsa-miR-150-5p
- hsa-miR-26b-5p
- hsa-miR-200c-3p
- hsa-miR-429
- hsa-miR-125b-5p
- hsa-miR-200b-3p
- hsa-miR-122-5p
